Organism: Escherichia coli K-12 MG1655
Source: iModulonDB, dataset precise815
Method: independent component analysis of an RNA expression compendium
Expression variance explained: 0.48%

Member genes:
- dnaK (b0014): chaperone protein DnaK [Post-translational modification, protein turnover,and chaperones]
- dnaJ (b0015): chaperone protein DnaJ [Post-translational modification, protein turnover,and chaperones]
- insL-1 (b0016): IS186/IS421 transposase [Replication, recombination and repair]
- lon (b0439): Lon protease [Post-translational modification, protein turnover,and chaperones]
- htpG (b0473): chaperone protein HtpG [Post-translational modification, protein turnover,and chaperones]
- cnoX (b0492): chaperedoxin [Post-translational modification, protein turnover,and chaperones]
- insL-2 (b0582): IS186/IS421 transposase [Replication, recombination and repair]
- ybeD (b0631): DUF493 domain-containing protein YbeD [Function unknown]
- ybeX (b0658): CorC-HlyC family protein YbeX [Inorganic ion transport and metabolism]
- ybeY (b0659): endoribonuclease YbeY [Translation, ribosomal structure and biogenesis]
- ybeZ (b0660): PhoH-like protein [Signal transduction mechanisms]
- hspQ (b0966): heat shock protein, hemimethylated DNA-binding protein [Function unknown]
- mfd (b1114): transcription-repair coupling factor [Replication, recombination and repair]
- topA (b1274): DNA topoisomerase 1 [Replication, recombination and repair]
- ycjX (b1321): DUF463 domain-containing protein YcjX [Function unknown]
- ycjF (b1322): conserved inner membrane protein YcjF [Function unknown]
- ldhA (b1380): D-lactate dehydrogenase [Energy production and conversion]
- gapA (b1779): glyceraldehyde-3-phosphate dehydrogenase A [Nucleotide transport and metabolism]
- yeaD (b1780): putative aldose 1-epimerase YeaD [Carbohydrate transport and metabolism]
- htpX (b1829): zinc dependent endoprotease [Post-translational modification, protein turnover,and chaperones]
- insL-3 (b2394): putative IS186/IS421 transposase [Replication, recombination and repair]
- clpB (b2592): ClpB chaperone [Post-translational modification, protein turnover,and chaperones]
- grpE (b2614): nucleotide exchange factor GrpE [Post-translational modification, protein turnover,and chaperones]
- rpoD (b3067): RNA polymerase, sigma 70 (sigma D) factor [Transcription]
- rlmE (b3179): 23S rRNA 2'-O-ribose U2552 methyltransferase [Translation, ribosomal structure and biogenesis]
- zntR (b3292): DNA-binding transcriptional activator ZntR [Transcription]
- yhdN (b3293): conserved protein YhdN [Function unknown]
- tusB (b3343): sulfurtransferase complex subunit TusB [Translation, ribosomal structure and biogenesis]
- yrfG (b3399): purine nucleotidase [Function unknown]
- hslR (b3400): heat shock protein Hsp15 [Translation, ribosomal structure and biogenesis]
- hslO (b3401): molecular chaperone Hsp33 [Post-translational modification, protein turnover,and chaperones]
- yhgH (b3413): DNA utilization protein YhgH [Function unknown]
- rsmJ (b3497): 16S rRNA m(2)G1516 methyltransferase [Translation, ribosomal structure and biogenesis]
- prlC (b3498): oligopeptidase A [Amino acid transport and metabolism]
- mutM (b3635): DNA-formamidopyrimidine glycosylase [Replication, recombination and repair]
- ibpB (b3686): small heat shock protein IbpB [Post-translational modification, protein turnover,and chaperones]
- ibpA (b3687): small heat shock protein IbpA [Post-translational modification, protein turnover,and chaperones]
- hslU (b3931): ATPase component of the HslVU protease [Post-translational modification, protein turnover,and chaperones]
- hslV (b3932): peptidase component of the HslVU protease [Post-translational modification, protein turnover,and chaperones]
- fxsA (b4140): protein FxsA [Function unknown]
- groS (b4142): cochaperonin GroES [Post-translational modification, protein turnover,and chaperones]
- groL (b4143): chaperonin GroEL [Post-translational modification, protein turnover,and chaperones]
- miaA (b4171): tRNA dimethylallyltransferase [Translation, ribosomal structure and biogenesis]

iModulon: RpoH iModulon
Regulator: RpoH
Category: Heat Shock
Overlap with the known regulon: precision 86%, recall 30%
